Organism: Homo sapiens
Source: DisGeNET, all sources
Class: Neoplastic Process

Score 0.1 to 0.3 (2):
- ERBB2 (erb-b2 receptor tyrosine kinase 2)
- TP53 (tumor protein p53)

Score below 0.1, mostly text-mined (61):
PIK3CA, BRCA1, AKT1, PTEN, EGFR, PIK3CB, PIK3CD, PIK3CG, FBXW7, BRCA2, CCNE1, CDKN2A, IGF1R, NEU1, SNCG, NEURL1, AURKB, AXL, CCND1, CD44, CD59, CDKN1A, CLDN4, CLDN3, CRP,
CD55, EEC1, EGF, ESR1, FOLR1, HES1, IFI27, LSS, TACSTD2, CD46, MYC, NOTCH1, PITX1, PPP2R1A, PTPA, PSMD9, STAT1, AURKA, PRDX2, MSLN, ZNRD2, DCTN6, CHEK2, KDM6B, TMED7,
ERGIC2, CDC42SE2, DNER, MUC16, PDIK1L, TICAM2, MIR34B, TMED7-TICAM2, PSC, H3P23, H3P10

Disease: Papillary serous endometrial carcinoma
UMLS: C0854924
